Transcription factor: ZNF574 (zinc finger protein 574)
Species: Homo sapiens
Database: ChEA3 tissue library, osteoblast
Content: genes co-expressed with the factor in samples of this tissue

Co-expressed genes (300):
GMEB2 RNF40 RBM10 INTS5 RPTOR RAVER1 DHX37 TBC1D10B RPAP1 MYBBP1A RAB35 GRWD1 ZC3H18 VPS4A TRIM28 TUT1 CLUH RIC8A CSK U2AF2 MEPCE BRPF1 RBM14 THAP4 STRN4
NOC2L PANK4 SF3B2 DNAJC11 CHMP1A SF3B4 TMEM201 ERF DDX54 VPS37B NMT1 GSK3A BAG6 TTLL12 TAF6 PTDSS1 ARFGAP2 KHSRP PES1 BAP1 CD2BP2 EIF3B DHX38 SF3A1 FASTKD4
DAXX CCAR2 CAPN1 FARSA PPAN POLDIP3 CCDC86 PFAS MFSD2A SF3A2 AP1B1 STIP1 PTBP1 NUDCD3 MED24 ATG4D KATNB1 HNRNPUL1 SYMPK VARS1 SPINDOC ZNF408 RELA GEMIN4 ABCF2
KLHL25 KLF16 DDX23 TMEM39B HGS SGTA UBQLN4 PRPF6 USP5 SMG5 AKT1 TATDN2 L3MBTL2 NOL6 TRAF7 NFYC NUP62 UBIAD1 NELFB BOP1 XKR5 TOP3A PHRF1 PRRC2A PPP2R1A
AAR2 CDK16 GPRIN1 USP11 SF3B3 ARF1 IPO4 UNC45A PRXL2B ARHGDIA ZC3H3 TBL3 PRPF19 DNM2 DHX16 PATZ1 NONO NAT10 HIRA SUV39H1 ZNF689 PPP5C CAD DBNL MED22
TCF25 DLST SMPD4 CANT1 ZNF687 FPGS FOXK2 PRPF4 RFT1 HNRNPL SMYD5 SRC DUS2 EEFSEC PARS2 RAB8A UBA1 NPLOC4 RANBP3 LARS2 HGH1 GTPBP1 ACD DGKZ PUF60
RAB5C ALAS1 SH3GL1 PPP6R1 ASCC2 POLR3A FXR2 ELK1 ZDHHC18 ELAC2 FZR1 GIT1 PTPA TTI1 SZRD1 TUBGCP2 DNAAF5 RNF26 ARSI CHTF8 GTF3C2 GPKOW ATAD3A EFTUD2 TAB1
DNAJA3 HCFC1 PPIF TTLL4 DNAJB12 VPS37C RAB1B SPOUT1 EARS2 NCAPD3 G6PD PAK4 HMGA1 IRAK2 EPN1 NOC4L TRAF2 TUBB SDHA PCIF1 RBM4 HPDL IP6K1 RNF31 IKBKE
TMEM164 MAP3K11 EIF5A PRCC RAD23A DPF2 TMEM222 CD83 PPM1F THOP1 AP1M1 SLC39A1 PPP2R5D TUBA1C CCDC134 SLC43A3 ZNF584 SLC5A6 RNPS1 CLN6 NOP2 MARK2 MED16 SLC25A22 PIAS4
MCM5 IFRD2 FOSL1 CLPTM1 VCP ZNF710 CCDC22 ELAVL1 MTA2 DHX30 DDX56 KLC2 APH1A THEM6 QRICH1 ZNF48 EFHD2 IKBKG SRP68 TMEM177 CTU2 RCC2 RPL7L1 DMAC2 IGHMBP2
SRRT EDC3 POLDIP2 PCBP1 SLC19A1 ZBTB42 TRAP1 CNP DNMT1 NUP188 TOE1 NLE1 DDX28 DPH2 ALKBH4 HIC2 PSMD3 APEX2 YJU2 EIF4H SNRPA ZBTB9 IMP4 TMEM109 ORC1
TELO2 ZNF777 WBP11 PPM1J CNOT9 BSG TFIP11 PSME3 RP11-16E18.1 GEMIN5 CCDC71 AEN FOXP4 NUAK2 WDR4 PMPCA B4GALT3 SHKBP1 WDR24 KAT5 RBM19 HSP90AB1 SCYL1 TICAM1 TNFRSF8
